microRNA set: cysteine-type endopeptidase activity
Species: Mus musculus
Database: miEAA, miRPathDB GO Molecular function mature

microRNAs (8):
mmu-miR-34b-3p, mmu-miR-484, mmu-miR-1905, mmu-miR-654-5p, mmu-miR-490-3p, mmu-miR-125b-2-3p, mmu-miR-1948-3p, mmu-miR-501-5p
